Gene list: abnormal iris pigmentation
Species: Homo sapiens
Database: Harmonizome dataset HPO Gene-Disease Associations
Description: Abnormal pigmentation of the iris. (Human Phenotype Ontology, HP_0008034)
Link: http://compbio.charite.de/hpoweb/showterm?id=HP:0008034
Set type: phenotype
Association: gene-phenotype associations by mapping disease genes to disease phenotypes
Measurement: association by data aggregation

Genes (67):
ABCD3, ACTB, ACTG1, AKT1, AP3B1, BLOC1S3, CDKL5, CHN1, DTNBP1, EDN3, EDNRB, ELP1, EPG5, FGF3, GABRD, GATA1, GNAQ, GPR143, HERC2, HPS1, HPS4, HPS5, HPS6, KCNAB2, KIT,
LMX1B, LYST, MC1R, MECP2, MITF, MLPH, MYH11, MYO5A, NDN, OCA2, PAH, PAX3, PDE4D, PEX1, PEX10, PEX11B, PEX12, PEX13, PEX14, PEX16, PEX19, PEX2, PEX26, PEX3, PEX5,
PEX6, PITX2, PRDM16, PRKAR1A, PTEN, RAB27A, SKI, SLC45A2, SNAI2, SNRPN, SOS1, SOX10, TP63, TYR, TYRP1, UBE3A, UROC1
